regulation of phosphatidylinositol 3-kinase signaling
Danio rerio, FishEnrichr library Phenotype GeneRIF

Set type: genes linked to the term through PubMed papers that mention both

Genes (13):
- 192346
- cdc42 (cell division cycle 42)
- cdk2 (cyclin dependent kinase 2)
- egfra (epidermal growth factor receptor a (erythroblastic leukemia viral (v-erb-b) oncogene homolog, avian))
- gnrh3 (gonadotropin-releasing hormone 3)
- gsk3ba (glycogen synthase kinase 3 beta, genome duplicate a)
- igf1 (insulin like growth factor 1)
- igf1rb (insulin like growth factor 1b receptor)
- kitlga (kit ligand a)
- mir126a (microRNA 126a)
- pi4kaa (phosphatidylinositol 4-kinase, catalytic, alpha a)
- pkd2 (polycystic kidney disease 2)
- ptenb (phosphatase and tensin homolog B)
